Transcription factor: LHX5 (LIM homeobox 5)
Species: Homo sapiens
Database: ChEA3 tissue library, hematopoietic
Content: genes co-expressed with the factor in samples of this tissue

Co-expressed genes (300):
SRMP1, RP11-100E13.3, CTC-563A5.4, AC007327.6, RP11-175P19.2, SPATA19, RP11-51F16.9, MTND2P17, RUFY4, KIF12, STK32B, MTND2P23, POLR2KP1, MTND2P26, ZBTB48, RP11-272G22.3, SNX5P1, RP11-193H5.8, PSAT1P2, RP11-301G21.1, RPS10P21, TBPL2, RP11-733D4.2, PPIHP1, CTD-2258A20.3,
MTND2P14, RPL23AP51, RP11-360D2.1, KB-1090H4.2, TSPY14P, TNFRSF25, OR5D18, ARSDP1, C6orf58, CABLES2, DNMT3L, LCORL, SCN8A, MKLN1, MATCAP1, FOXF2, RP11-366N18.5, RP11-368E13.1, KIAA0040, DEFB108D, RP11-158I3.1, PKP3, RP11-284H12.1, MTND1P14, AC069157.1,
OR5S1P, SLC25A15P1, RP11-536C10.19, RNFT1P3, RP13-77O11.8, SSX15P, SEMG2, CSN1S2AP, RP11-18O11.1, OR51P1P, MTND2P32, ABI2, KB-1042C11.1, PHB1P21, OR5L1, RP11-385J1.3, CTD-2325K12.1, NPM1P37, CPB1, RPL23P10, CTD-2544L4.1, OR8V1P, TBCAP1, HNRNPH1P3, TERF1P3,
RP11-1042B17.2, RP11-486M3.2, COPS5P1, JAG2, RP11-1267H10.3, APOA4, KCNE2, NCAPD2P1, BCL2L12P1, CTD-2525I3.8, YDJC, CTA-326K9.1, PMM2P1, KRTAP19-11P, RP11-541G7.4, CST12P, CTD-2008P7.7, TRBV22OR9-2, NEK4P1, KRTAP12-2, RP11-32B5.5, RP11-444C12.1, OR3A5P, RP11-802H3.1, TAAR9,
KRT18P42, ADAM5, GRIK4, RP11-12N13.2, OR9I3P, HLA-V, CTC-360G5.8, PRSS45P, RP11-138C24.2, AC009237.10, LONP1, CABP2, THOP1, MACC1, CTB-14A14.1, CSNK1G3, MFSD8, RPL23AP34, ATE1OSP, OR11J2P, RP11-419N10.6, PIGPP3, LARP7P1, RP5-1114G22.1, RAP1GDS1,
PITX3, ARHGAP18, MAGEA9B, RP11-19J5.1, BARX2, GRAMD4P7, LIN28AP2, CH17-60O17.1, ISM2, RP11-341A22.1, TMEM54, MEPCE, SACK1H, TMUB1, DUSP14, RP5-874C20.8, INPP5B, TRABD2A, TMEFF1, AC079781.8, AGPAT4, LTA, ENKUR, CBS, ITPKA,
OR4A44P, OR51F3P, STUM, FBXL15, TMEM235, NSRP1P1, HMGA1P1, PPARGC1A, C2orf72, RP11-277I20.3, KISS1R, SOHLH1, NELFA, RP11-805F19.4, RAB11AP2, AURKAIP1, CCHCR1, OPLAH, OR1G1, AC002069.5, FABP7P1, CDC42EP1, GAS2, CHAC1, GTF2F2P1,
ADIPOR1P2, MTRNR2L7, COX6B1P1, NDUFB4P2, ZNF786, RP6-204F4.2, FOXL2, ZBTB17, CCNO, PRSS44P, RNF183, RP11-286H14.1, COLGALT2, SUDS3P1, RP11-143H17.1, RP11-560A7.1, C9orf50, SLCO1A2, DNM3, EEF1GP4, REEP6, PSD, SPAG6, TMEM95, RP11-60E8.3,
IGLVIV-66-1, SNRPFP1, RNF6P1, AF277315.13, COL11A2, VDAC1P6, SLX9P3, RP11-794P6.2, RP11-427P5.2, RP11-622O11.5, RP11-1137G4.4, MTCO1P5, MTRNR2L13, RNF139, PGC, HAPLN2, GRIN2D, RP11-38O23.4, SEPTIN5, NOTUM, FLNC, CD164L2, RP11-192B18.1, CTC-459F4.7, GCK,
SUMF1, ECT2L, HLFP1, ZNF880, LPP, RP11-1113L8.6, PYCR1, AC003682.17, RP3-511B24.5, COG7, NBPF11, GAGE2E, GAGE2A, AC138649.1, LTN1, CTAG2, SLC6A16, GRB7, RP11-956J14.2, CELSR2, ATP13A4, HMGA1, RNF41, CYB5D1, OR52E4,
DEFB113, OR7E90P, FGF21, RP11-1113L8.2, DNAJA1P6, RP4-800G7.3, RP11-642E20.2, RP11-577N1.2, AC136352.1, HDAC4, LECT2, ATP6V0CP3, HPRT1P2, GPR171, ZNF816-ZNF321P, MST1R, CTC-559E9.13, VSTM1, VARS1, ZC3H6, EPO, GLIS2, OOSP2, GML, KRTAP10-11,
DCDC1, DUSP13B, CKMT1A, GBX2, NF1P6, GDF15, RP11-546B8.6, HSPA8P13, ATF5, OR9A2, FOXK1, SLC25A1, RP11-435I3.1, XRCC6P1, RP11-544H14.1, OR4A21P, RP11-506K19.2, SLC4A2, OR7E10P, HSPA4L, UBE2S, OR4E1, TRIB3, LTBP4, BTBD7P1
